# Stat4

Organism: Mus musculus (genes given as human orthologs)
Source: Harmonizome dataset JASPAR Predicted Mouse Transcription Factor Targets 2025
Set type: transcription factor
Association: target gene-transcription factor associations predicted using known transcription factor binding site motifs
Measurement: association by computational motif search

signal transducer and activator of transcription 4. The protein encoded by this gene is a member of the STAT family of transcription factors. In response to cytokines and growth factors, STAT family members are phosphorylated by the receptor associated kinases, and then form homo- or heterodimers that translocate to the cell nucleus where they act as transcription activators. This protein is essential for mediating responses to IL12 in lymphocytes, and regulating the differentiation of T helper cells. Mutations in this gene may be associated with systemic lupus erythematosus and rheumatoid arthritis. Alternate splicing results in multiple transcript variants that encode the same protein. [provided by RefSeq, Aug 2011] (NCBI Entrez Gene Database, 6775)

Genes (2500):
SYCP3, VN1R5, PRAMEF7, SPIN2B, EIF1AY, ZNF34, PRL, MRGPRX1, SSX4B, OR4C15, OR5B3, OR5P2, KLK1, OR4A16, OR8G5, CSTA, OR2AG2, TAS2R14, ZNF429, OR8K3, IFNA7, ALYREF, PRSS2, MAGEA10, OAS1,
SERPINA3, KRTAP4-3, KLRC1, GZMB, KRTAP4-5, CLDN34, ZNF233, RNASE3, SERPINB9, FAM9B, SIRPB1, OR5AN1, OR8H3, MSANTD5, OR7G1, DEFA6, PCDHB5, CYP3A5, S100A9, OR5H15, LOC107987479, REG1B, SLCO1A2, TRIM5, SPOP,
TCL1B, GSDMC, HSD3B1, GSTM1, SPAM1, OR4D10, SLC38A1, CD209, NLRP4, CDC5L, OR4B1, MAGEB6, SLC22A9, SERPINB3, ZNF780A, KLRB1, KRTAP10-11, CES2, CWC22, OR4C46, CLEC4C, RDH16, CES1, VN1R4, SERPINB6,
OR10A3, OR10H2, LILRB5, ZNF845, C1R, TAS2R10, SPATA31F1, CD200R1, OR14A2, TRIM43B, LOC112694756, NAT8, OR5AC2, SULT2A1, SEMG2, OR10AG1, PNKD, ANG, OR2H1, CYP2A7, CTAG1B, AKR1B10, OR51V1, H4C15, OR8B12,
OR14C36, PRDX5, DPEP2, OR5T2, VWA5A, OR2T5, MMACHC, LPA, H2BC13, BCL11B, MS4A6A, ATG4A, IFIT1B, OR10G9, H2AL3, SDHAF3, NANOS2, RNASE1, IFT70B, SERPINB1, SPINK9, FPR2, CXCL3, AADACL4, SLFN11,
DMAP1, OR5K3, TAS2R13, PABPC4L, PTRH2, BPNT1, GML, RETNLB, SAMHD1, TCP10L, PLIN4, SND1, OR2AK2, MRPL33, OR7A17, VRK3, PABPC3, IRGM, LCMT2, ENO1, IL11RA, PTGES2, PRPS1L1, PCDHGC5, SELENOP,
OR4X2, KHDC1L, TIAL1, CSRP1, FMO4, OR4C6, FHL5, OR5K2, QRFPR, EXOC6, PIGT, GSDMA, ZNF775, CR1, LAPTM5, ANKRD37, RNASEH1, OR10Q1, OR2T7, MAGEB5, RBM4, GBP2, DMD, OR7D4, TSC22D4,
DNAAF3, SPCS3, CLEC2D, ASPM, OR3A1, TMPRSS11A, CD226, MYRF, AGXT, FDCSP, URAD, MPZ, CRISP3, SGK3, COPS2, PMEL, PCDHA4, ADRA1B, OR5F1, FRMD7, LRRC49, TULP2, UTP15, ANKRA2, CHIA,
CYP4F8, ABCB1, MOGAT2, FEM1C, OR52R1, DALRD3, HAVCR1, DTNA, OR10S1, CCL24, ADAM17, SLC60A2, CREB3L4, MYO1E, UGT1A6, POTEA, NGDN, CRB1, CEPT1, DRAM2, UGT1A7, FAM237B, CHGB, PARD3, SLC25A15,
FAM174A, POM121L12, SLFN12L, FCAMR, CEP164, TAAR1, ONECUT1, OR8D1, PPY, EIF3J, CLCN7, GIMD1, PERM1, NDUFA2, SLIRP, CCDC181, MRPL40, POLK, MNDA, PGAP1, TMEM186, CATSPERE, OR5K4, KNG1, STYX,
CYP4F12, SEPSECS, PCDHGA5, SPATA17, LDLRAD3, GAPDH, TANC1, TCEAL6, MYL6B, ATF4, PRDM10, NMT1, OR56A3, SERPINA1, BCL2A1, OR5D3, SELENBP1, OR1Q1, SECTM1, DDX59-AS1, TSPAN31, PYCR2, GBP4, HAMP, CDH12,
EXPH5, PPP2R5B, APBA3, MRPL54, NIP7, COG8, CRKL, ALPP, SPAG11A, HSD17B14, TACR3, SH2B2, HEATR3, BABAM2, PDZD9, GABRQ, OR11H7, PXMP2, OR2A1, PIGR, ATF6B, ADCY8, VIPAS39, SMIM26, COX7A2,
PRKD1, MINDY4, NCBP3, KANSL1, TATDN3, UBXN7, RLIG1, LRRC3C, MAN2C1, OR5I1, GAL3ST3, SLTM, OR2Y1, SLC25A23, VHL, MAP4K2, ZNF383, GPR158, MRPS9, FABP2, OR2AJ1, LAMA4, FTCD, KPNA2, CCDC182,
SFT2D2, ZBTB11, IFT56, LOC124905743, TMEM74B, COQ3, ALDH16A1, SPATA31G1, PIGU, BUB1B, OR8B3, SAR1B, SEC24A, TEX13D, FBXW11, ACAD10, UBL7, IGF2BP1, OR10G2, SDE2, SRFBP1, HSPA1B, H2BC4, ZNF329, OR13A1,
SLC7A13, NR1I3, OR4C12, FANCI, VPS72, DUSP28, CROCC2, KCNT2, MPG, SEMA4B, NANS, DGKB, DMTF1, MYCN, TESC, OR4E1, PTGER2, ZNF598, POLL, SLFN5, CATSPERQ, STK4, CD300C, OR9I1, COLEC12,
STX19, ZNF597, FEZF2, PDZD2, GLIPR1L1, IL22, SPMIP5, CES3, NWD2, RABEP2, KRT6C, CAPZA1, LACTBL1, KRTAP5-2, FBXW12, CALD1, GPHB5, PSME2, PRPF38A, NID1, USP32, HEPACAM2, IL25, SLC29A4, PMM2,
OR52N2, FASTKD2, LY6S, DHX35, CIDEA, MMP1, PNISR, ALKBH1, HOOK3, OR5D14, OR10AD1, NMI, ACOD1, TNNI3, LZTS1, TIGD4, GAD1, PCARE, PHF11, KCNT1, LTK, PLEKHA3, LRCH2, RSBN1, DLC1,
ZSWIM2, GABRG1, SYCP1, CHD8, CALML5, LRRK2, HNRNPC, CHD9NB, MARK2, THOC2, GBP6, LINC02268, TNFRSF18, RORC, LAMTOR3, PCDHB15, NKX1-2, DDX23, CPA4, MPPE1, ENOX2, FSTL4, OR5AL1, PRR23B, GPATCH2,
PAQR8, DCUN1D5, SCGB3A2, PRSS23, EMB, CWF19L2, TGIF2LY, ZNF217, SLCO6A1, OR6C76, REG1A, DYNLT1, SRP54, CAPNS2, ABHD17B, RPF2, OSR1, NIPSNAP3A, GPR180, SPAG6, MMP13, OR4F17, SOCS4, CAVIN2, OR5AP2,
PEX19, IFNE, ZNF724, MPZL2, SLC28A2, ARHGEF7, PKIA, SLC51B, CLDN7, CCL8, BCL6, SH3D19, METAP2, FAM50B, CLNK, SLC15A2, ELF4, DUSP10, VASH1, KRTAP4-1, ERC2, PLA2G2C, IVD, RND3, MGARP,
ATP1B4, GNG11, OR5P3, CFAP65, PDZK1IP1, ID2, COMMD7, APOL3, RIPOR3, TAF4B, LRP12, RBKS, FSTL5, MRPL30, PLA2G4D, RGS5, SSB, NECTIN4, NLRP12, CMTM3, TMEM69, CHMP2B, SNAI1, TRIM23, PDCD2,
AP3S2, CCR5, GRIA2, ZNF510, CD34, RASAL3, ZNF8, ATP6V0E1, PAX4, C5, CTU1, RTL8C, SERPINE1, PROSER3, HSPB6, PCDHGA9, CTNND1, ZNF763, MAPRE2, ZBP1, ARID3A, CD79B, CD40LG, CPT1B, MRPL10,
LRRC46, KRTAP8-1, NPSR1, KCNAB1, MRS2, SLC41A1, CERS2, TRRAP, TSPAN1, PIR, FCRLB, SPINT1, NLRC5, SPPL2A, AUP1, HOXB3, CNTLN, UTP23, POLG2, MRPL13, CNIH4, RCSD1, SAMD7, MUSK, LRRC17,
ARG2, SEMA4A, OR1N1, TM6SF1, PIK3R5, ZNF892, HMOX1, ZNF239, USP6NL, AHSA1, ACSL6, KCNJ16, OVOL3, OR6C70, BMP15, VPS41, IL17F, PYROXD1, CCDC93, ELOC, RHBDD1, RIMBP2, UTY, CISH, MDC1,
SASS6, QPCT, MICU3, LAMTOR2, RPS19BP1, MARCHF1, AK1, OR8U1, DDX49, COPE, CCDC47, GEMIN6, ANKRD44, ZC3H12A, NTN4, IRF3, IL22RA2, IZUMO1, ALPK3, HSPE1, DSG1, ITIH2, RSL24D1, NHLRC1, DNAJC5G,
IL33, CLDN5, GALR2, BRMS1L, TMC4, CREBRF, PPT1, ZNF274, TAB3, SNIP1, WNK3, ATOH7, TACR1, RBBP9, N4BP2L2, ANKAR, SPATA45, TDO2, REXO4, IBSP, PDCD1LG2, RNF114, OR10X1, SLC10A6, SORBS1,
TTC29, RDH14, NLRP3, INS, ATP5MF, MSMB, B4GALNT1, RBP7, ZMPSTE24, OR4P4, WDFY1, NRSN2, CHCHD6, TCTN2, NSD3, SLC35F2, UCMA, AKIRIN1, TBC1D30, TM4SF20, COASY, DAB2IP, TMBIM1, EQTN, TNIP3,
CCL19, MAGOHB, MYBBP1A, RPH3AL, BRIP1, LY6K, BUB1B-PAK6, TPGS1, ADAMTS17, RPL7L1, LGALS3, SUMO2, PXDN, ARHGEF16, RBMY1D, SHARPIN, ZNF212, ZNF266, BTF3L4, CD274, SLC9A4, RASL10B, GCGR, CXXC1, SENP2,
GPHRA, ANGPT1, CPNE2, DPCD, FABP9, KRI1, GDPD1, OR1N2, MPLKIP, RPL35, TANGO2, ARVCF, GLRA2, TMEM218, OR52P1, PLA2G4A, NEK5, TINAGL1, CALB1, OR8J3, CFAP161, CYP2J2, TEX13B, IGFBP4, PTPRE,
RBX1, CARS2, PARP9, OR9K2, NUMA1, LRRC51, CNOT6, BMAL1, LARP4B, PNRC1, PAPOLA, SGO2, SMLR1, PCDHA11, CERS6, SYSRN, HOMEZ, FAM170B, PROSER2, PRDX1, BHMT, LIPT1, NSUN5, MS4A12, SLC4A9,
CCZ1B, ADAD2, GPN3, CD59, HKDC1, ZNF282, MDN1, TAC4, MIMS2, OR11H4, KLK6, PARS2, HOXB4, DDA1, H2AC4, SMIM31, SLC14A2, GPX8, SH2D3C, CASP7, CERT1, TNFRSF11A, ESX1, PDGFRB, RBMXL1,
HOXB6, KRTAP13-3, PCDHA13, CRX, THBS4, CALCR, MCM3, ZFP42, PLAC1, FAM90A19, RHOQ, PROC, SIX1, OGFOD2, FBXO17, ECI2, EPHA6, MUC5AC, TMEM182, MDH1B, DMGDH, SLC39A8, RRP1B, HBQ1, BPIFB1,
GJA5, ZBTB17, ANO2, DTD1, PCDHB4, IL36G, TUBGCP3, ARL14, CENPL, CLEC6A, SENP6, VPS50, FAM111A, OR5T3, OR2B11, FGF9, SPATA31A1, AHCYL2, PDE6G, HMGN1, UPF2, PCNX4, TRIM2, WDR20, TMEM70,
BNIP1, DDC, TSPAN6, DNAH12, TNFAIP2, ETAA1, SAA4, ARL10, SHROOM2, LRIG3, SOS1, DIDO1, MTERF1, UBAC2, NPRL3, OR6C6, TRMU, KRT73, SLC6A5, TELO2, LMNB2, SLC5A10, TMEM268, SEC24C, OR51E2,
OR51C1, MKLN1, CATSPER1, DCUN1D1, MS4A3, RIMBP3C, WNT16, SFT2D1, CRYBB3, RNASE6, POLR2F, KIR2DL4, LCE7A, KCNH8, TBC1D8B, GAN, KCNJ5, TTC9B, ATP13A1, LY75-CD302, PAPOLG, RGS20, LIN37, CRIPTO3, LRRIQ1,
PRDM1, HOXC6, SHMT1, LTBP3, PHLDA1, TMEM126B, MRPL53, ZNF605, SLC6A19, ADAM28, CXCR1, CHCHD5, LDLR, ISLR, ISLR2, LYRM1, ATP6V1C1, TAS2R4, OR5L1, LIFR, PARN, OR7E24, PEX2, NEDD4L, ANKDD1B,
SHC3, ADAMTS7, KIAA0586, MED26, TIMM9, NFKB2, DHRS13, DYNC2H1, HS3ST2, SMIM46, OR4C16, GNG4, NIPAL2, NAGPA, TES, PIK3C3, ATAT1, OR9Q2, NPRL2, ADGB, UQCC4, ACOT1, OR2L13, FYCO1, SALL4,
ASIC4, OR52E4, ITSN2, GABPB1, SLC17A2, UTP14C, OR2AP1, KIFAP3, OR6B3, CNGA4, ELOVL1, ESRRB, PTP4A1, TXN2, TTLL13, COQ8B, TRAPPC13, SHLD3, SFI1, GUCA2B, SPINK1, NAA80, CASP12, IL13, REEP4,
RBM45, KIAA0825, SLF1, CMC1, SPINK8, CDC25B, UBE3D, LDB2, LNX2, ANKRD22, SLC30A2, AMER1, ETV6, ACOT9, IER3, NEIL2, PDE11A, TAF13, SOCS2, SEL1L2, CEACAM20, TBC1D9, ITIH4, NAALADL2, GCLM,
NME9, OCIAD2, NLRP5, ENY2, AMT, PSMA2, MRPL32, APEX2, NDUFB11, CITED4, SLC36A2, EPS8, FBF1, CARTPT, PROK1, CD6, MIPEP, ABRACL, ACACB, NAT10, GPR39, SHMT2, CARD11, TEX261, GATA3,
PTGES3L, RUNDC1, TERF2IP, KARS1, NCLN, PEX14, CCL2, ACAN, GFUS, BTBD18, DUSP9, IGBP1, CEP15, SLAMF1, GALNT12, ADAT3, PMP22, PFKFB2, NEK10, SNX11, STT3A, PHYHD1, DLX4, CDH19, FUNDC1,
PSMD3, PACRG, PRKN, MED15, CLPTM1L, TEKT5, TENM4, MOGAT1, RMI2, MEF2C, PRKCH, ZNF512, PRDM2, CRB3, CCDC89, METTL21A, PLSCR1, NXN, MTOR, USP11, SLC25A4, PLEKHS1, CTXN2, XCR1, IL18R1,
GNPDA1, PHLPP2, OR51F1, PATE1, CLEC1B, RAD52, H2AX, NUBP2, RIMOC1, CCL11, TMPRSS13, SDHAF4, H2AP, TINF2, RPRD2, SYNE1, GPBAR1, TTBK2, BPI, BBC3, OXCT1, NRP1, PCDHGA12, ZNF655, TMEM270,
ART3, FLRT3, NNMT, UTP11, AMOTL2, RGS18, NKAIN1, MPEG1, SMARCAL1, GPR18, ZNF446, CCDC74A, BMPR2, SNF8, OR12D3, LARS1, PCDHB12, EGR1, KIAA1549, HLA-DMB, TMEM59, LYZL6, TMEM128, DHTKD1, TLR6,
TSGA13, SIGIRR, PPP4R3C, APOC2, SLC25A17, KISS1, NPR2, B3GNT8, GATA6, OLFML1, TEX50, UNC93A, SNRPD2, CAPN6, ALPK1, FAM13C, SRXN1, DSC3, SPATA1, GNG5, PLP1, UNC13D, WIPF1, TRPC7, ASB4,
PCOLCE, USH1G, DUS2, ST6GAL2, REPS1, IL6ST-DT, ELOB, LRIG1, RAB17, CA14, FHDC1, DDX56, APOF, CSN1S1, PSCA, HSPBP1, LENG1, TECTA, TMX1, PKN3, OR10A2, NOD1, DNAJC16, DVL1, DCAF8,
FAM181B, IPO9, GORASP2, OPN1MW3, CTSO, PMFBP1, FAM217A, VAV3, TMEM109, CNIH1, AMTN, CYYR1, DRD5, TREM2, MAOB, KIF13B, PDPK1, BRCC3, SOCS3, UMOD, CEP128, CXCR6, SNAP23, SLC22A14, TGFBRAP1,
URM1, SFTPA2, HCN4, SLC30A3, ANKMY1, STEAP1B, SLC9B1, ABCA1, RIPOR1, ZDHHC7, MED24, AKAP13, SLC8B1, UBE2Q2, ITPA, AGR3, CARNS1, SYCP2, PSME4, QARS1, ARHGEF9, PSEN1, CDY2A, FBLN7, TMEM208,
HDAC4, ZAN, ATG16L1, TRPT1, NUDT22, PRICKLE2, SLC25A29, SEMA3E, CALB2, KMT2E, CSTB, DNTTIP2, LRCOL1, COPS3, PDCD4, COX5B, SEC31A, KLF2, EXOC1, FKBP1C, CCNH, PIK3C2G, UBL4A, DENND3, DNAL1,
CLEC10A, GABRR2, PARP11, PNMA5, TTF2, AP2S1, SLC17A4, MEDAG, SYN1, SCYL3, DEFB107A, ATP6V0A4, PCDHAC1, MTCL3, OBP2B, KDM4C, TMEM174, GTF3C3, ZAP70, COPB2, TTR, MAPDA, GPSM1, ATP12A, CYTH2,
SEMA3C, LMBR1, CEP70, TSPAN32, UNG, OGN, SLC6A15, NOL3, NRP2, ZNF142, BCS1L, TAS2R3, MASP2, FSCN3, KIAA0040, LIPK, LPAR6, UXT, MYOM2, NOLC1, GLS2, CKM, PRPF19, TAF7, EZH1,
IMPDH2, OSCP1, PAK1IP1, PDE4C, AMPD2, RBCK1, STK39, ADHFE1, EIF4ENIF1, CXCL17, MMGT1, SORBS3, NOSTRIN, FBL, CTXN3, SLC9A2, OR7G3, RNF32, FAAP20, MEGF6, PIM2, PTPRC, ARMH3, IL16, MAP2K6,
CKMT2, EIF4G1, HHATL, DYNC1I1, HNRNPM, FNDC7, ATP8A1, VPS25, FAM25G, BLVRA, SAMM50, MICALL1, HADH, RHOD, CPEB4, ZNF488, HSPB1, KCNIP4, SLFN14, OR6K3, GNA14, SLCO2B1, PARM1, PSMC3IP, TTC32,
GARIN5B, CARD14, STXBP6, IL6R, RAB42, ZIK1, MRPS17, GPRC5C, KLHL8, TMEM209, SSMEM1, SERPINA10, SERBP1, TNNC2, DRD4, CCDC24, ZNF45, CALML4, GPR34, MRPL24, B3GNT4, PLN, PYGL, SENP1, VTN,
CPNE7, EDNRA, TECR, OR1A2, DYNLT3, DEFB110, ALOX5AP, OBSCN, SECISBP2L, NFS1, ROMO1, EIF5, DLG5, ACSM5, SMCO1, S100A10, SURF1, FAM180A, ERVFRD-1, MTRF1L, GALE, ADORA2B, TAS2R46, CARD6, TOP1MT,
HOOK2, ZZZ3, KLHL1, CLEC18C, PCDHB9, ACTR10, P2RY13, SPAAR, DEGS1, EIF3M, MROH7, KLHL26, CLEC1A, SRSF4, UGT1A3, GLIS1, OR10Z1, NPPC, PLAC8, ZNF12, TAF15, INTS4, NSMCE2, WASHC5, FAM81A,
DTD2, COXFA4, TAFA1, REEP2, BCL9, PTPRG, SLC38A9, STPG3, PSME1, ATIC, NQO2, IKZF3, KBTBD7, GDF11, ADGRF4, ODAD2, RHBDD3, ZCCHC3, INSRR, ALDH18A1, PET117, KAT14, TSSC4, GK2, ZFP3,
ANKS3, DNAAF8, LRRC41, UQCRH, TNNI2, ADI1, HACE1, SLC44A4, TAFA2, PPP2R1B, TRIM50, CGRRF1, MAP3K21, FXYD2, SLC25A32, GLOD4, MRM3, GZF1, MCC, KLF1, ACKR1, NAMPT, SGCG, USP37, AP1S1,
NR0B2, MKRN3, MLXIPL, GDNF, ZNF697, KCNMA1, CCDC71L, PTER, PLA2G4F, F3, IPO8, ZNF454, TDG, FYN, HOATZ, C1QTNF5, PPP1R2C, PSRC1, NVL, OR8B8, MMP12, MAGEB2, ZNF148, MRPL44, MCMDC2,
NFASC, LRRC8C-DT, CCL21, DCAF8L1, GPR171, IL10RB, PIH1D1, RAB35, CA4, FBXO48, MLLT10, TMEM225, QRFP, FIBP, OR5AR1, CFAP90, UNC13C, PPP1CC, PNPLA6, CNPY2, GASK1B, POLR3K, TOMM70, CIZ1, MED27,
SPOCK3, FAM220A, OTUD1, SMIM10L3, TIGD2, ZXDC, ADIPOQ, CHRNA6, MAML3, VDAC2, MARK4, OPN5, NAA60, SVIL, MAT1A, PPP1R42, KLHL6, ERBIN, PEBP4, ZNF747, ARLN, DNAH11, SERPINA9, KL, CLDN10,
AREG, ADH7, CTXND1, CSF2RB, VMP1, HOMER3, SLC22A16, PIP4K2C, PSD4, PPP1R3D, FAM217B, NNT, ADAM18, DDTL, ZKSCAN4, VILL, PIPOX, CCDC71, PABPC1L2B, OR5M11, VCAM1, BMP5, MRPL41, PDIA4, RBM7,
SIPA1, DYNLL1, TMEM54, MGAT4C, LYPD6B, PTCHD3, CCNJ, FASTKD4, NHLRC3, MAP6, MBD3L1, NDUFB2, SELENOM, ST6GALNAC1, FRAT1, BRINP3, GNB1L, PPRC1, ABCC6, PEX7, ENOX1, PCDHGA6, DCLK1, OR4C11, SCG3,
MARS1, OTUD5, ZNF503, DEFB130B, IFI44, TMEM141, NDUFAB1, PHYH, TEFM, SERPINB10, HNRNPH1, FGFR1OP2, PDZD7, RORA, PRR5, MSH6, ACP3, PCM1, ZPLD1, PIGP, ERICH4, OLFM4, PAM16, TXNRD3, CNGB1,
LAMP5, TWF2, CASP6, RCAN3, ADCY7, PHOSPHO2, CFAP210, MYL1, DLGAP5, ZNF561, ZFPM2, SCPEP1, SPOCK1, MFSD2B, TANGO6, ARX, TTI2, NPC2, IDH3B, CORO1A, SAXO4, USF1, FPR1, MMAB, FBXL5,
PHC1, CYP1B1, AIG1, OR5M1, OR6B1, BTBD17, MTM1, CEP112, PRMT2, TMED7, LSM2, GMFG, STPG2, OR5M8, PGBD1, MST1R, ZFP14, BCR, RPEL1, ADAM23, KNL1, PNLIPRP1, CFAP141, ATP6V1F, ZNF770,
RBM8A, FGF18, ENPP2, INA, RNF168, KIF20B, CCDC196, PEMT, CCDC8, TANK, ZNF385B, DENND10, IGSF1, GPR82, OR13F1, GCA, MEGF10, SLC71A2, RTP2, ZNF398, DNAJC8, SNX33, POLR1B, MLC1, SRPX,
VPS33A, BZW2, MFAP5, EIF4A3, GOLGB1, P2RY12, AGPAT5, SERINC4, RCBTB1, ZDHHC22, ATP6V1G1, SLX4, ATP2B4, LIN9, TMEM232, SLC16A11, LMO3, EDRF1, POLE2, NEU4, LRRC37A2, CA2, VDR, ITGA10, MGAM2,
PALLD, TSPAN12, SRI, SLC16A8, CCDC97, SGPP2, SLC52A3, TEDC2, HSCB, CST3, COMMD6, OR13J1, MIOX, EXOSC4, METTL9, CCL27, IFT27, SAMD13, NXF1, HEATR1, RXFP2, BPIFA2, TMEM64, DHRS2, P2RY6,
TICRR, PHB1, OR5D18, TRIML2, NICOL1, LRRFIP2, JPT2, PIGM, THUMPD2, POF1B, SPATA31H1, MIURF, PDCD10, ZNF77, PDE6B, SYT9, TFE3, TTC23, STRIT1, PLPPR2, GSTM4, FZR1, DIO2, METTL2B, SH3BGRL2,
PTX4, SLC12A6, CATSPERD, DEAF1, FHIP2A, CCDC148, PKP4, NEDD9, BIRC7, TLR1, TTC34, FAM50A, RNF113A, EPB41L4A, FOXR2, MBD4, FDXACB1, XRCC6, GNAO1, KRT222, DARS2, WBP2, RNF126, ZC3H7B, DEPDC7,
SOX9, TH, HSBP1, CUL2, MTERF4, NDC1, MYO3B, CCDC125, DCDC2, GABARAPL2, SLC9A5, USP9Y, MYO1F, REG4, FAM161B, MINDY3, FBXW8, LRRC45, TENM2, CRYGS, SLC38A4, TBR1, RBM26, VWC2, DOT1L,
ERGIC1, LIMK2, CDR2L, RNF182, FXYD6-FXYD2, EEF2K, NPVF, COQ7, TNFSF15, SCCPDH, SLC27A6, DSPP, PAGR1, SMPD4, LRRC52, SFTPB, HOXD1, ELP3, HEG1, MSANTD2, GPR85, PIGK, MRPL58, BTG4, DCAKD,
INSIG2, TOPAZ1, GIPC3, LPIN1, PRKAA1, ATP6V1H, HGH1, LOC102724652, NDUFC1, FGFRL1, CHAMP1, DNAJC5, TIRAP, SH3BGRL, HAO2, JRKL, RNF19A, MED7, CTNNBL1, AMELX, MZF1, RYK, TAL2, CREB3L1, WDR74,
MED4, SMIM8, DEDD, FGD1, ZCCHC4, PI15, DCSTAMP, CASTOR2, CST11, FZD7, BAG4, LSM1, HEMGN, YAE1, OR7G2, MEIOC, U2SURP, ADH1B, SHPRH, SPICE1, FCN1, EFHB, FGF12, CDC14A, THEM5,
FMR1, KLHL9, ST7L, B3GALT2, OR2A25, TECTB, WARS2, TMPRSS11E, MMD, FNDC8, MCAT, GPR52, NR2C2AP, ARMC5, GLI1, TTC12, LDHA, GPR137B, CD302, SPNS1, CUL1, NT5C3A, CCN2, TLCD5, XRRA1,
MXD3, SLC22A4, ENTPD4, ST8SIA1, TMEM35B, PLEKHG1, ZFP2, GJB5, PNPLA8, DES, CHIC1, NSUN2, COLEC10, TRPV3, IFI35, DNAJC25, GFOD2, TCEANC, CTNNA2, LHFPL3, PTPRA, SULT1A4, CATSPERT, CBLN2, RAB3B,
ZSCAN29, ITGA2, MICA, GABRA3, KLKB1, DLEC1, CIMAP1A, TGM2, PATL1, HSD17B3, OR6C1, OR51G1, PLA2G10, LIPC, GATA1, GLIPR2, LRIT2, OAS2, HES7, RWDD1, TET2, ETV1, FAM81B, CSNK2A2IP, UPK1B,
LRRN2, ARHGAP10, CCDC177, OSTM1, CCIN, USPL1, CRYBG3, OR1M1, INPP5F, SERPINA12, CHCHD10, TRIM22, CPVL, FJX1, KDM8, ZFP57, AGK, SOHLH1, OBI1, DZANK1, EXOSC2, KMT5A, FAF2, SUGT1, OR8K5,
RASAL1, MOCS2, SLX1A, TMEM248, POLR1A, RNF11, FERD3L, PPP1R1B, CDCA3, USP5, KIAA2012, ZFR2, CATSPERG, UBFD1, EARS2, ISCA1, CYP7B1, METTL27, HYAL4, ZNF420, DYNLT4, RBMXL3, ACKR4, PLCD1, ZKSCAN8,
RSBN1L, VSIG4, AP3B1, GALNTL6, NECAB1, OR10D3, RNF144B, TMCO2, SEH1L, SPATC1, FLG, RASGRP4, CCDC77, VPS45, VAMP5, TLR3, ASB13, ENO2, OR5B21, PPP6C, PLA2G2A, ISOC2, CCDC152, POSTN, DNAH7,
CCDC192, ARID4A, CIB1, PIANP, RNF7, FSCN1, TMEM163, DCAF4L2, APOC3, CRABP2, LY6G6F, CTSK, MPHOSPH9, MTRFR, PABPN1, INMT, CAPZA2, DTHD1, ACER1, ZNF394, CACNA2D2, OR4X1, TSPAN7, SRPX2, FBXL19,
TSPYL1, DEFB105B, ZFPM1, ARHGAP1, CEACAM21, SNX10, TRPV1, LEPROT, ARMCX5-GPRASP2, RDH5, TRA2A, OR2I1, FRRS1, PHF6, CTSE, CWC25, TNFRSF9, PARK7, CLPB, CFAP251, TRIM11, SNW1, MROH9, CDK16, LIPI,
UBE2N, LGALS12, PTPMT1, ASB14, PRSS48, GDF6, ADRA1A, TAGAP, FAM168A, FBXW10, PCDHAC2, OR5M9, OR51B6, SPMIP3, ZNF474, CAPN8, SLCO1C1, GUF1, SLC22A13, PTPRB, FCRL1, OR11G2, TOPORS, COL12A1, JAKMIP2,
IFT38, MRRF, PRR16, BRD3, GIMAP7, TP53, ASB5, CRELD1, DENND6B, TRAF7, TMUB1, QTGAL, KCNV2, TMEM144, KRT79, UBXN2A, SLC7A9, MS4A4E, PEX26, POLR1D, SLC50A1, CILP2, POLI, AGPAT4, HNRNPR,
REC114, RNF26, CCDC167, B3GLCT, MICOS13, CCDC85A, SULT1C3, THSD4, ZNF189, MRPL50, TSKS, RPGRIP1L, FTO, ZFP92, PTK2B, FBXL15, TGM1, GP1BB, CDPF1, ARL2BP, ZBTB34, NDUFA3, CPNE8, WDR45, ZNF582,
DESI2, DIABLO, LPP, CAPN10, CX3CL1, NOP53, AHCY, SMDT1, NAGA, PHETA2, SIAH1, PSMD4, EIF4EBP1, GOLGA7, SAXO1, RASL11A, STEAP4, CLDN25, STMND1, ELFN1, GFI1B, CALU, TYRO3, GTF2IRD2B, NOCT,
RNF150, CACNA2D3, RTN4, LIX1, CCN4, SLC35B4, NUTF2, WDR83OS, ESR2, HMGB4, PHIP, GSTT2, SYNE2, TMEM213, UIMC1, SUFU, TNFRSF1B, CMTM8, MITD1, DUSP5, ORC4, FABP12, CRISP2, ESCO2, TAF1B,
ZNF44, FAM171A1, PRELID2, TLCD2, SMC4, IFT80, LOXHD1, TMEM129, NPAS1, NUPR1, PKD1L3, UBA1, MIGA2, TMX2, TBK1, CSRP3, NIF3L1, PPIL3, RNF125, PKD2L1, MDH1, WDPCP, DEFB118, POMC, MOB3C,
CA6, FAM131C, PLA2G2F, BMP3, MAPK10, DNAJC13, MAN2A1, TMEM220, ZNF180, NIPAL4, OGFRL1, OOSP2, RHPN1, SPSB3, GCNT4, CALHM3, TADA2A, SCAMP4, MON1A, PPM1K, MUC1, BST2, PRAF2, LHFPL7, KLHDC1,
KEAP1, DMAC2, LIME1, STN1, CBLIF, ZSCAN2, PKIB, EEF1E1, COX15, CUTC, TMEM59L, GTPBP3, ZNF335, ARID1A, TEAD1, TBXT, TMEM71, A1CF, NEBL, RIMKLB, SF1, RFXANK, AKT2, MRPS27, PAX2,
UCN2, ADAMTSL3, ZMYND19, GLB1L3, EML2, RPL35A, OTOR, ZBTB4, HSFY1, CLTC, CDKL5, FHOD1, EFHC1, MMS19, PPIL2, ZNF689, MYADM, H6PD, BCLAF1, ANAPC5, CCR6, NFATC4, TADA1, SYMPK, SIKE1,
ZNF260, UQCRQ, GDF9, TMEM61, SCRT2, NFATC3, CCT3, HSP90B1, TRIM66, TULP3, SMOC1, CHI3L1, LY6H, SLC19A1, H1-0, DCLRE1C, TTC39C, TNKS2, STK24, SLC4A2, SLC37A1, SAV1, AP1AR, DUSP11, FGFR4,
PI4KB, KATNB1, RAP2C, COMMD9, PPP1R12C, SYNE4, RNASEH2C, STEAP3, PLPPR1, PDCL, DIS3, INKA2, TOM1L2, RHOC, PCDHGA10, SDCBP, LAD1, LYPD3, IAPP, PSMD2, LRRC2, AGAP1, GBA1, ASCL4, DAB2,
SLC27A1, TPX2, SPECC1, TMTC4, ARF6, TSHR, BHLHE40, IL2RA, TRPV2, ASAH1, MEIG1, NT5C1B-RDH14, TRAPPC11, CKMT1B, SMIM38, OR52E5, ARPP19, GFRAL, OR5D16, GRAMD2B, SFTPD, MED31, DUSP13B, LRRC73, PTPRCAP,
KIFC2, MCIDAS, PEX5L, TMEM273, SOX7, CD48, ZNF839, ORAI1, STARD3, TBX15, MAG, CCDC61, EPPIN, DCTN4, IFNAR2, RPL4, ZWILCH, XXYLT1, PSMD10, PSMG4, OPRK1, ENTPD1, TCTN3, POU2AF2, TCAF2,
RGN, PCDHB2, TMEM82, PARVA, CPXCR1, FRZB, ARL5B, ATAD1, SSC5D, CXCL14, CLDN20, ADAMTS13, UBXN6, HPS1, VPS53, TLCD3A, ARL9, GPR4, NCBP1, KRABD1, SPEF2, SLC10A2, ICAM1, MORC2, OTUD7A,
MRPL42, OR52A5, PDCD7, NAA15, MLH1, EPM2AIP1, CDC42EP1, AFAP1L1, SETDB2, MEGF8, FSHR, UBE2V2, PI16, RHEBL1, GLUL, TMX3, NANOS3, TNRC6A, RIOX1, LY9, KCTD20, FFAR3, GNB1, OR6X1, UPK3B,
FOXN3, SLC35D4, WDR72, FATE1, CKS2, FAM120C, SLIT3, NT5E, PDGFD, CDK2AP2, RANBP6, CUBN, TAF1A, CRISPLD1, MRPS26, MAP9, CCDC178, FER, DCK, XKR9, TNFSF13, TTYH2, MAP7, PAPOLB, UBQLN3,
DUX4, MYOZ2, CARD9, HNF4G, FOXJ2, IHO1, CBARP, DYRK2, CNOT2, MAPK11, EYA3, TOR1A, RPS6KA5, CLASP2, TFEB, OLIG3, FERMT2, SRSF3, PLAC8L1, TMEM139, SLITRK2, OR4C45, SF3A3, APH1B, C1S

Link: https://ncbi.nlm.nih.gov/gene/20849
